Organism: Rattus norvegicus
Source: MSigDB C2, Enrichment Map gene sets
Note: members projected from human orthologs

Genes (27):
Bcar1, Cd44, Chuk, Fos, Gsn, Ilk, Itgav, Jun, Map3k1, Map3k14, Mapk1, Mapk3, Mapk8, Mmp2, Mmp9, Nfkb1, Nfkbia, Pik3r1, Plau, Ptk2b, Rac1, Rela, Rhoa, Rock2, Spp1,
Syk, Vav3

Pathway: PID_AVB3_OPN_PATHWAY
